tic disorder
Homo sapiens, Harmonizome dataset GWASdb SNP-Disease Associations

A specific developmental disorder that is characterized by the persistent presence of involuntary brief movements or sounds occuring intermittently and unpredictably out of a background of normal motor activity. (Human Disease Ontology, DOID_2769)

Link: http://jjwanglab.org/gwasdb/gwasdb2/gwasdb2/go_trait/DOID:2769
Set type: disease
Association: gene-disease associations by manual GWAS curation
Measurement: genetic association by data aggregation from genome-wide association and other genetic association studies

Genes (283):
COL27A1, POLR3B, PHEX, ELMO1, RGS6, JADE2, SENP7, ME3, KCNV2, PAG1, CACNA2D2, MBP, STYX, CCDC40, TANK, MTUS1, RBFOX3, ZAP70, SYNPR, MUC16, FARP2, EPHX2, PTK2B, PICALM, RFFL,
HDLBP, UNC13C, COG6, KIAA1217, DLGAP1, RPS6KA2, ATP9A, FOXK2, ERLEC1, DLC1, ADARB2, MDGA2, LOC100507377, PALM2AKAP2, SEZ6L, ADCY2, ESRRG, LRRK2, NKAIN3, SRGAP3, EGFL6, RBFOX1, LEKR1, TLK1, BTG4,
SLC4A5, NIPAL1, DNAJC5, KDM5A, PSD3, CNTN4, LOC100134391, DSCC1, GLIS3, SNX24, NALF1, CERS2, PAIP2B, LINC00316, CDH13, RASGEF1A, FREM1, GALK2, ASAP1, BCAS4, CSMD1, MLIP, CTPS2, LDB3, SIRPA,
CNTN1, KCNH2, ZBTB16, ANXA10, SMAD7, BPIFC, PAX3, CAMKMT, MED12L, ARID1B, BSN, NTRK3, EDA, LOC145845, CHRNA2, CTDSPL, LINGO2, NTN1, OSMR, TAFA1, MAGI1, TBC1D7, LAYN, ASB1, LPO,
LONRF3, RAP1GDS1, SLC6A11, CLEC7A, CSGALNACT2, AFAP1L1, LOC349160, SMG1, LOC284788, CHST11, ZNF423, MPO, TAP1, RBMS1, LHFPL3, LRP1B, GLP2R, SNTG2, CNTN5, CMIP, THSD4, SLC25A21, CA10, TRAK1, SNTG1,
SEMA6A, SUCLG2, KCNIP4, TMEFF2, RPS15A, TOGARAM1, NAV2, TRAM2, BCAS1, FAM124B, SPAG16, C12orf42, GABRG3, OSBPL10, PDGFRL, TENM2, MEF2C, DGKB, CAPS2, CLEC4A, VILL, MAST4, AGR3, ANO7, SEPTIN2,
VWA8, PCLO, ADGRF3, ARHGAP15, COL23A1, FHOD3, LINC01588, DNAI2, ABCC9, MDN1, GALM, SLC13A3, ZDHHC14, DLG2, CLECL1, LOC100288181, PRICKLE2, RELN, SH3GL2, TCF7L1, GAS6, SGMS1, ANO4, ANXA9, CCDC12,
HDAC9, AKAP6, ESRRB, SEL1L2, KLHL3, MACROD2, CACNA1A, LOC100506446, FGF14, ZNF816, PREX1, SLC35F1, CFAP58, STK31, SLC1A1, VTI1A, FHAD1, GORASP2, WDSUB1, POLA1, SORL1, COL6A2, RARRES1, NTM, MTUS2,
TSHZ2, MORN5, CLSTN2, VWC2L, SH3TC2, ZNF681, GLG1, PUM1, CNTNAP2, LINC00583, AMPD3, RHOA, EXOC4, AKAP13, FHIT, TAFA4, SLC9A2, GRM7, ATP1A4, ADD1, SEMA6D, GABRG1, AFF3, LPP, TMTC1,
RAB3C, LINC01550, MAGI2, ATRNL1, CCDC146, SECISBP2L, ZNF365, ACVR1, KDM4D, HCN1, RBM45, PRKCH, SPPL3, ROR2, EPB41, HTR4, ADGRG1, TSPAN9, SYK, SLC38A1, SLC35H1, PSMA8, SP100, ZNF638, PPM1E,
ACYP2, GALNT10, TRDN, SLC22A4, CELF2, PRDM16, ATP2C2, DOCK2, TAF2, DHX57, TTC39C, DOK6, CRTC3, PCDH9, KRT4, AGBL1, DMD, CUBN, TEX14, GDPD4, FBN2, SLC12A8, PRKCE, RCSD1, P2RY14,
GPC4, PDE4D, MATN2, NRG1, ANXA6, DIO3, TRPC4, MRPL19
